Organism: Homo sapiens
Source: Enrichr library DepMap WG CRISPR Screens Broad CellLines 2019
Set type: genes whose CRISPR knockout reduces the fitness of a cancer cell line
Resource: https://depmap.org/

Genes (266):
ACD, ACTG1, ADAR, AMBRA1, AMY2A, ANKRD11, ARF1, ARID2, ASPM, ATMIN, ATP5F1A, ATP5MG, ATP5PB, ATP5PO, BCCIP, BCL10, BLTP2, BPTF, BRAT1, BTBD9, C16orf86, C19orf25, C3orf38, C8orf33, CBFB,
CBLN1, CCDC106, CCDC137, CCDC144NL, CCDC78, CCNF, CD2BP2, CDC25B, CDCA3, CDH5, CHLSN, CHRND, CHRNG, CHTF18, CIT, CLUH, CNOT11, COA3, COA5, COA6, COIL, COL17A1, COQ5, COQ7, COX10,
COX11, COX18, COX19, COX4I1, COX6A1, COX6B1, COXFA4, CPM, CRYGB, CS, CSH2, CTAGE9, CTDNEP1, CWC25, DDN, DERL2, DFFB, DMRTA2, DNAJB6, DPH2, DPPA2, DPPA5, EAF1, EGLN2, EIF3J,
EIF4E2, ELMO2, ELP4, EP300, EPC2, ESCO2, ESPN, FAM229A, FBXO28, FBXO7, FBXW11, FDX1, FECH, FNDC10, FOXF1, FOXK1, FOXRED1, FSAF1, GGT1, GPAT2, GPATCH1, GPI, GPR61, GPX8, H1-3,
H1-4, H2AC14, H2BC10, H2BC15, H2BC18, H2BC21, HAPLN2, HAX1, HCRTR1, HEATR3, HIGD2A, HMBS, HS6ST1, HSD3B1, INTS12, ITGAV, ITGB1, KHDC4, KIAA2013, KIF18B, KIF20A, KIF2C, KLF7, KPNA2, KPNA6,
LCE1E, LENG1, LIAS, LIMS1, LINC02875, LLPH, LYRM2, MAP1LC3B, MCRS1, MDM2, MED31, METTL23, MINDY1, MMACHC, MRM2, MRPL1, MRPL24, MRPL44, MRPL46, MRPL51, MRPS2, MRPS28, MRPS30, MXRA7, MYCBP,
MYLK2, MZF1, NAGLU, NBPF6, NDUFA10, NDUFA3, NDUFA5, NDUFA9, NDUFAF4, NDUFAF7, NDUFB2, NDUFB3, NDUFB5, NDUFB7, NDUFB9, NDUFC1, NDUFC2, NDUFS1, NDUFS3, NDUFS7, NDUFS8, NDUFV1, NDUFV2, NISCH, NPIPA5,
NPIPB5, NPIPB6, NSD1, NSUN4, OBSL1, OGFR, OPA1, OR6C6, OXA1L, PAK2, PDCL, PDZK1IP1, PEF1, PFDN4, PIGX, PLEKHN1, PMM2, PNKD, PNRC2, POLR1G, POTEI, PPIAL4D, PPME1, PRAMEF12, PRAMEF17,
PRAMEF5, PRKAR2A, PTMA, PTTG1, QRICH1, RAB4A, RAC3, RAD1, RANBP1, RFFL, RFWD3, RHPN1, RPUSD3, RSAD1, SAP130, SCNM1, SCO1, SCRN2, SDHAF1, SET, SKAP1, SLC16A5, SLC39A10, SLMAP, SLX9,
SMARCA4, SNRPB2, SPAG5, SPDYE1, STN1, STRA13, SUDS3, SYT15, SZRD1, TBC1D28, TBX3, TEFM, TEPSIN, TIMMDC1, TLCD1, TMEM240, TMEM82, TMT1A, TREML2, TRIP12, TRNP1, TSACC, TUFM, TWF1, UBALD1,
UBE2C, UBE2J2, UPF3A, UQCC1, UQCC2, UQCR10, USH1G, USP17L12, USP17L5, WARS2, WBP1L, ZC3H7A, ZDHHC7, ZEB2, ZNF506, ZNF622

Set: CCF-STTG1
